# Laurin-Sandrow syndrome

Organism: Caenorhabditis elegans
Source: Alliance of Genome Resources disease annotations
Evidence codes: IEA electronic annotation

A dysostosis characterized by polysyndactyly of hands and/or feet, mirror image duplication of the feet, nasal defects, and loss of identity between fibula and tibia that has material basis in heterozygous inheritance of small (less than 80kb) duplications in a SHH regulatory element located in intron 5 of the LMBR1 gene on chromosome 7q36.3.

Associated genes (1):
- lmbr-1 (LIMR family protein R05D3.2): implicated via orthology, IEA based on LMBR1 (Hsa)

Identifier: DOID:0111350
Synonyms: duplication of fibula and ulna with absence of tibia and radius; fibula ulna duplication, tibia radius absence; Laurin-Sandrow syndrome, segmental; LSS; miccor hands and feet with nasal defects; MIP
Parent terms: is a autosomal dominant disease; is a dysostosis; is a syndrome; is a Congenital Foot Deformities; is a Ectromelia; is a Congenital Hand Deformities; is a Multiple Abnormalities
